Gene set: PMC9886283-Table1.XLSX-target Module Dn symbol-Unnamed 13
Species: Homo sapiens
Database: Enrichr library Rummagene signatures
Study: PMC9886283
Set type: gene sets mined from supplementary tables of open-access papers
Resource: https://rummagene.com/

Labelled down (1956):
CCDC170, ZNF708, MKNK1, GPALPP1, HPRT1, ESPL1, PRUNE1, EEF1A1, CDON, GRM1, ZNF562, IDH1, STMN3, LARS2, FKBP1A, EPB41L4A, TMEM158, PKP4, ZWILCH, MTHFD2, SDHA, METTL4, PLA2G15, MSRB2, RAD52,
PEX14, GEMIN2, RETREG3, CENPF, CFP, KTN1, CDC20, TFDP3, AKAP7, FICD, MAN2B1, HDLBP, PBK, KLHL26, TOR1AIP1, MRPS7, NMI, AIM2, NECTIN2, CAPN2, FBXL18, TPM1, CIRBP, TMF1, MRTO4,
SUN1, GLO1, BEST1, ERMAP, HIF1A, SDC1, GNAS, CYC1, TUBA1A, AFG3L2, ORC6, SNRPA, VPS28, PCSK1N, ALG6, AKTIP, NISCH, ORC2, CLSTN1, FAM234B, ARHGAP1, GRB7, TESK1, TFDP2, SCP2,
PRC1, ORC3, XYLT2, ZMYM1, CAMK2N1, MRPS12, FBXO42, PMM2, LY6H, FEN1, HADH, SPATA7, LSM5, ZNF880, USP22, DNM2, LRP1, CNDP2, RRAGC, UBE2S, TERF2IP, ROBO3, HNRNPF, CPNE3, CGREF1,
PAPPA, IFITM3, SPSB1, GPD1L, LYRM1, AKAP6, DRAP1, GOLT1B, IRF7, RNASE6, LIG1, ADTRP, CCDC28B, ANKS1A, PRSS23, STUB1, GPR87, CASC3, BLTP2, SEMA4C, CD83, DRC8, RGS11, COMMD3, ZBTB43,
TP63, RPS27L, ZFP36L2, FOXM1, KAT7, IFT38, ZNF467, CES2, WFDC1, COL4A2, PIK3IP1, CAMK1D, TNFAIP1, IL18RAP, MMD, APOBEC3G, SYNGR2, TMPRSS2, SEC24B, KANSL1L, SNX3, BCKDHB, PARP3, PTPRM, BCL9,
TREX2, MAK16, CLEC7A, DGKA, SEC22A, MOCS1, CD44, ATF5, TCF12, EMILIN1, TRAK2, CNTN2, RNF122, CCN4, ME2, IST1, EXPH5, PAK4, HEATR1, STON1, APOL2, MOSPD3, DDX47, FCGR2C, AP3M2,
TIMM9, ICMT, CDS2, ABCF3, C2CD5, CDKN2A, KIF14, NUP62, FCER1G, ATG3, CTSD, GORASP2, BMP6, ARPP19, RTN2, FARP1, CLEC4A, PSMB2, MNAT1, RUVBL2, PSMF1, NGDN, TRIB3, TMEM97, RND3,
PFAS, PHLDB1, MFSD1, MRPL12, ZNF423, ARFGEF1, ABCF2, PLIN2, STMN1, PUF60, UBL4A, THNSL2, ACAD10, SH2D2A, ZMYND10, CDCA4, ZNF595, GRWD1, IFT122, PLVAP, GDPD2, SIX1, PPP3CA, ILK, PXN,
CDC23, SLC25A23, ZCCHC10, TBC1D16, SH3TC2, TSPAN31, SLC9A6, UBE3C, RGS14, BCORL1, G3BP2, PPP2R5E, RPAP2, UMPS, DDX17, EML3, RCBTB2, CYBA, ZNF728, TTLL3, LRPAP1, FBXO21, ORM2, ACADVL, EDEM1,
GPD1, GRP, UAP1, AKR7L, TBP, BYSL, WASHC5, RIPK2, SH2D1A, ARMC9, ATP2C2, ELOA, ZKSCAN8, KCNK5, FOXO4, TRIM52, TGFBRAP1, MAGI2, CCIN, MIS18BP1, RNF11, LY96, CNPY2, CCND1, ATP6AP1,
COL16A1, RBBP4, ST7, SRPK3, NCAPD2, UBE2M, KHDC4, ARMCX6, CRISP2, SEC23IP, CKAP4, UTP3, SLC14A1, PFN1, USP33, S100A11, PIGQ, EYA2, SPI1, KIAA0232, BTN2A2, SLC7A7, ADH1B, MSANTD3-TMEFF1, CSF1R,
BTF3, B4GALNT1, MFSD6, WDR74, CCL2, PDIA5, PARP12, CCT7, VGLL3, DUSP12, BZW2, ATG12, HNRNPA2B1, FERMT1, ZNF718, GRPEL1, ZNF235, DTNB, CACNA1G, ROGDI, CYP3A5, ACTR1B, PSAP, BICC1, ETV3,
FOXJ3, PPP4R1, ANP32A, CERK, PXMP2, OPA3, TTLL12, TYMS, EML2, MCM3, TENM3, SPRED2, NCOA3, GLT8D2, TMPRSS3, CACNG3, TK1, EFNA1, BLCAP, SLC25A4, IGF1R, RAB8A, SCARB1, FOXF1, TM9SF3,
CAPNS1, ZNF267, PYCARD, TRIAP1, NRL, GPR42, MSN, CNP, DNM3, PPA1, GREB1L, SPEG, RARG, SLPI, STEAP1, XDH, B3GALT2, PATZ1, POLD4, SIPA1, PKD1, APOLD1, PJA1, MAPK8IP2, ADAT1,
HDHD3, PSEN1, ATP5PD, MRPL16, GPATCH2L, DYNLT3, CHMP6, SH3GLB1, GALE, CDH16, FKBP14, POLR2L, AK1, TOMM70, CASP5, GTF2H5, N4BP3, CHRNA10, LDAF1, YBX3, VEGFB, IFITM2, ZNF395, CLP1, DNAJA3,
BIRC5, UBR7, IRF9, ZBTB3, CPSF4, PFKL, RPA1, DIPK1A, TBL1Y, NUP85, KDELR2, NR2F2, CCT5, BPNT2, LSM3, FKRP, RFPL4A, SPG21, TIMP1, ZSCAN12, CDC25C, NFE2L2, DTX3, HERPUD1, CPED1,
ENTREP1, LRRC41, TRIP13, TRIM45, CCND3, KCTD13, SCD, TEX10, GPN3, PEX5L, NRG2, DKK3, EEF1A2, PIK3R3, PPIE, RER1, DPH2, SERPINB13, MAP2K2, DIPK2B, RPS17, BDH1, LILRA1, APOL3, NRAS,
TRIM23, MLST8, RAD51B, SEC61A2, FGF5, FFAR3, CYBRD1, CLCN6, IMP4, HMGCS1, SBF1, NAXD, NENF, PTPN12, CLEC16A, PRUNE2, TAF1D, ACLY, AACS, BASP1, HSPA4, KYAT1, PNP, SREBF2, TMEM59,
GSDMD, CEMIP2, NDRG3, SNRPA1, CD79A, PKN2, STARD7, VPS4A, LNPEP, ATP11A, VAPA, RPN1, NCF2, PIK3C2G, ITGA6, CASP9, DCUN1D4, CD9, ADNP, MED22, UQCRB, AURKB, ATP5PF, NRG1, RP2,
CDC6, SEC23A, PAPSS2, CLIC1, TSEN34, USF2, NCAM1, MRPL46, VEGFA, GPR20, ENTPD1, MRPL13, CRELD1, ADIPOR2, SNX5, SKIC8, ITGB5, MSL3, ADH1C, RFC4, PLPPR1, ELK3, PDZD7, PTPRK, TSPAN6,
FOXD2, CDH22, LAGE3, ADAP2, VIM, MCM10, AFDN, EMCN, PAXIP1, DTX2, LYPLA1, RWDD1, MYH14, HTATSF1, TMED10, CARHSP1, NMT1, PLXNB3, RRM1, S100A13, RWDD2B, SLC25A46, SYT11, ZNF490, SLAMF7,
PYGL, RPS5, BTG2, B4GAT1, PPP1R14B, TK2, SNX6, FAM149B1, ATP1B1, SPR, YKT6, SLC2A6, PIAS2, KRT10, HCCS, TFAM, PDGFA, TPD52L2, ATP5MC1, PGAM1, RAD51AP1, ENO1, CYB5R3, MYO1C, ACTN3,
LAP3, ASS1, PGRMC1, TNN, CDC25B, RADX, ACTG2, SLC25A3, TSPAN3, UTP25, TUBB6, PGM1, BICRA, COPS2, CDC50A, ECD, CCNB2, PPP1R37, MZF1, ITGB1, CACNA1A, PHYH, LAMP2, IFT27, U2SURP,
CASP7, SMARCC1, SRRM1, RABIF, ARHGEF7, CAB39, TAX1BP3, MIS12, E2F4, SERPINB7, JPT1, H1-2, ZFP36L1, ARG2, PSMB3, PRPSAP2, PTPN9, TEFM, CRELD2, TALDO1, SMARCE1, PRKAG1, ZNF768, APOL4, PRDX3,
PEBP1, KIF4B, CENPQ, CNTLN, WWP2, AMD1, IL4R, RUBCN, CALY, CSF1, RTN3, SKP1, XPOT, MPZL2, FPR3, CYP51A1, RAB40A, SLC25A13, FLAD1, FCGR2B, TCERG1, RPS4X, EXO1, CREG1, DEK,
UNC50, LILRA2, CNTNAP2, KCNC4, LSM6, MAPK8, APTX, MRPL9, RBFA, NOLC1, CRLF1, COX7C, DELE1, ZNF512B, APOD, KRCC1, CIAPIN1, PLEKHM2, PARP11, TMEM109, RTN4, EBNA1BP2, KIF4A, DENND4A, UNC13A,
EPRS1, PGAM4, CSNK1A1, MED9, ANKRD12, DNMT3A, SPATA6, PRKG1, EZR, PRCP, TAF12, ARG1, ZNF451, DDHD2, NUAK1, BBIP1, TUBB, COLQ, LDHB, TSPAN4, BRMS1, ZNF722, LARP6, CDH8, METTL9,
TFE3, APOBEC3H, RTL8B, KCNMB2, SGCB, OSR2, DENND2D, METTL25B, COCH, PWP1, ATP5MC2, RNF111, CD40, IL11RA, LSM4, GGH, GABRA2, TXNRD1, DAG1, TGOLN2, BUD23, MOB1A, AKR7A2, TP53BP2, PPP2R3B,
ZFPM2, PCNP, CD79B, INPP5J, ZNF219, WDR7, RAB11B, FKBP4, ECI2, C1QBP, EXOSC4, RALB, FKBP10, ARHGEF2, NTF3, ZFX, SNCA, ATP6V0B, SMPD1, SOD1, FAM13B, RCC1L, SSB, TYW1, DPYSL2,
ATMIN, RPL32, MRPS16, GINS2, MBOAT7, OSGEPL1, ACBD3, SCRN1, MAPRE3, ZNF506, GET1, YTHDF3, STARD13, RNASE1, AARS1, ASGR1, SMS, CCL4L1, PTPRA, GPN2, GPC1, JUN, ELOVL6, PARVA, JPH2,
ZNF90, PPP4R3A, MAD2L1, SYPL1, APOBEC3D, DDX39A, COTL1, POLR2I, S100A8, ANXA7, APRT, TNFRSF21, ITGAE, SEC24A, RPS6KA2, SRM, GNPDA1, SDHB, LILRA6, POLR2K, PPP2R3C, CERS2, RNF31, ADAP1, PLEKHJ1,
UBE2A, PIAS1, OPN3, PDIA6, SH3BGRL, SLC4A3, ARL4C, LRP10, CEBPD, MAPK1, GSTA3, ARL6IP4, NXT1, EIF1, SOX10, PEX3, AQP9, CISH, RPS29, RPS2, GLCE, CCNI, NNT, TMEM9B, ATP5F1D,
KCNJ2, MCUR1, NUP88, PSMD12, ARHGEF10, CLN8, SAR1A, APOBEC3B, MYBL2, KRT18, PNKP, SCUBE2, NDUFB4, GFUS, SBSPON, PPIC, SLC35D1, CCDC86, STK17B, ACKR4, AOC2, THOC5, CSRNP2, PTPRF, ZBTB33,
EXOSC7, DPP3, FANCL, TMEM39B, GDPD3, CHMP7, PLEKHM1, WDTC1, WASHC4, LMO3, SPTBN2, RIF1, ESRP2, PPA2, AMIGO2, RPL23A, VGLL4, WARS2, CTNNB1, PCM1, RAPGEF5, PSMG1, KDM2A, MYCBP, CRAT,
NUP54, KMT5B, WDR82, ZBTB22, SPINT1, HEG1, CALCOCO1, RAB40B, YME1L1, HSPB1, PDHX, DUSP14, ADSL, ZDHHC6, MAN2A1, BBOX1, NDUFC1, H2BC13, PPFIA4, XPNPEP1, ALG8, PPIL2, CTPS1, BNIP3, DNAJC9,
RTF2, EIF4EBP1, THBS2, PEX1, PDGFC, TM9SF2, WDR1, PSMB8, POU2AF1, PDE7B, CAMSAP2, BRCC3, KIF3C, CHERP, ETNK1, EFEMP2, SFPQ, COG2, IKBKG, DUSP3, CBX5, HMG20B, TBL1X, P2RX5, SUZ12,
RPS3A, NIPSNAP1, ATPAF2, CAST, WIPF2, NIPA2, IDO1, PSME1, CACNG2, PAFAH1B3, CHGA, VTI1B, TSSC4, GSTA5, TRAP1, ECI1, RHEB, ESD, INPP1, PEA15, SACM1L, GYS1, HSPB8, DCHS1, TACC3,
MICU2, TRAPPC2L, GNA11, LILRA4, IMPDH2, DMAC2L, FGF12, CEBPB, PBXIP1, RFNG, CYP27B1, SUB1, CSRP1, FAM110B, COPB1, TM4SF1, HDAC6, MTMR4, BRWD1, ARHGEF10L, AKR1A1, NT5C, SMC4, ARID3B, PGAP2,
HAT1, HSPG2, FLT1, ZBTB16, RAN, C1GALT1, POFUT1, GTF2A2, TMCO1, CHEK2, CELF3, PACC1, SLC75A1, ZNF668, DDX42, TRIB1, RPL15, SV2A, DEPP1, TPMT, BECN1, IPO9, PPP2R2A, SIM1, MICALL1,
PPP2R1A, SLC35F2, CYP2R1, YTHDF1, TFDP1, SHB, KIRREL1, SPAG5, AGPAT4, DYNC1LI2, SHCBP1, GNAI2, GALK1, TMEM168, ZNF679, RECQL, TRAF3, BRF2, HJURP, VPS45, SYMPK, TYW1B, RNPS1, IGFBP3, GIN1,
CDK18, AP2B1, RAB40AL, DSCC1, KEAP1, ALDH9A1, PPP1CA, RPIA, NHEJ1, RDX, PCID2, RTRAF, LILRA3, RBM28, SPTLC2, FAM193A, ARHGEF4, GPR153, CDC14B, DDX1, NPTN, FIS1, DPP4, ATAT1, SUPV3L1,
CD81, ETV6, RBM41, TKT, CNKSR1, FCGR2A, PAWR, RUVBL1, OGA, RRAGA, ILRUN, VGF, FHL2, CNNM1, STK25, SNCB, PSMD9, CNR2, SAP30BP, GAA, PSMD8, ODC1, GOLGA7, MCC, ARNT2,
PPP2R3A, NR4A1, RBX1, TMPRSS4, CSTA, MPST, NIT1, NUP93, EMSY, PAFAH1B1, APOBEC3F, GRIN2C, CIB2, ATF1, ERP29, UCHL1, PAPOLA, CLIP2, CLDN5, RPL14, RXYLT1, STXBP2, YTHDF2, VIPAS39, ABCC8,
CYCS, XBP1, ZNF486, SELENBP1, FAM131B, CDK1, RABAC1, FDPS, CDK4, CRK, CDCA8, YRDC, OSGIN1, INTS11, RNASEH2A, CEP97, DIXDC1, IDS, ALAS1, NOP16, TMSB10, SCCPDH, SCAND1, SCAPER, NCK2,
EEF1A1P5, IPO13, DPM2, PTPRN, ARHGAP35, EXOSC9, ADAM15, RABL3, CDC123, PITPNB, ACTN1, ANPEP, KCNA5, ARFGEF2, NUDT1, GGA3, ERC1, NEUROD6, NUDCD3, GPX1, CDKN3, NTAN1, NABP2, ADH5, PSMD4,
ANO2, SLC38A2, IL22RA1, MAPKAPK2, HPN, DUSP22, KCNQ1, NR4A3, ZNF117, SRI, METTL16, RGCC, PLK1, SACK1E, CENPM, PDGFB, NOL9, CENPT, MIEF1, PNRC1, TRAM2, CDKN1A, MYH9, NME4, ZNF732,
SPDEF, CDIP1, ZCCHC8, BNC2, NASP, RMND1, PSMB6, SGK1, CLIC4, CPE, PDE3A, EPM2A, ISOC1, GMPPA, WNT11, SERPING1, MIF, CORO1A, DNMT1, COL4A1, MMP24, P4HA2, SSRP1, MOSPD1, PRKAA1,
TRAPPC3, SUPT6H, RB1, TAPBP, HDAC2, RPS6, MMP28, PCCB, PPP5C, SEMA4D, CABP1, SECISBP2L, ARMC6, SAMD14, LSM8, SLC25A22, COA3, TIGAR, CHAC1, TSHZ2, DLGAP5, EVL, MTSS1, CANT1, POT1,
ZBTB48, GALNT7, HRK, CEP164, TPRKB, SKIC2, USP27X, SNX24, ATRNL1, TTLL7, ENTREP2, CTSL, CDK19, UBE2I, CCNG2, RTL8A, NDUFAF1, ADI1, IER3, MAP2, ARID3A, RIBC2, RBMX, PSMC2, CEP295,
FAM32A, TFB1M, RNASEL, HBP1, DCAF15, BCL7B, HMGB1, SRPRB, PPP1R3C, MYLK3, TMEM255A, RGP1, STX6, NABP1, ATP8B2, SPACDR, RAB4A, POP4, OR12D1, TM6SF1, RTL8C, APOL1, HSD17B11, ACKR3, ANXA2,
HELLS, PTDSS1, CACNA1D, PCF11, TPTEP2-CSNK1E, KRT32, DDX18, TDP1, CD14, FGF7, CDS1, SLC8A1, RIC3, ALDH7A1, LPGAT1, ANAPC5, SLC6A8, FEZ2, PHKB, EBP, AKT1, ENOPH1, YPEL1, CDK7, NVL,
ZNF274, PPP2R5D, DENND1B, PRPF4, PTPN1, MEAF6, MMP19, SLC29A2, MBNL1, GOLGA5, VDAC3, DNAH7, PXMP4, PSIP1, IRAK1, ELL, RPS6KA1, CCDC121, WLS, MARCKS, DCAF8, ZNF334, MIS18A, FAH, CNOT9,
HK1, KCNMB4, ZBP1, JMJD6, DGKG, POLR2D, LIPA, ALDOA, ADM, SNAPC4, DNM1L, TPR, MYO1F, BTN2A3P, G3BP1, CDK8, FBXO41, SMG9, HK2, FRMD4B, PIK3C2B, KCNMB1, ARL2BP, ASPHD1, CLEC5A,
BST2, HIF3A, PAICS, UGDH, ADARB1, SETBP1, PWP2, MMRN2, HSD11B2, VDAC2, FEM1B, PHB1, LRRC8B, POLE2, AMPD1, GATD3, CCL4, TOMM34, MED15, TENM4, RPS3, SRSF6, VRK1, NOCT, CAP1,
PLD2, PIP4K2B, GAR1, MCAM, TOP2A, TIMM13, RFPL3, SREK1, TUT4, SERPINH1, GLS2, RALY, SHROOM2, NPTX2, METAP1, LAPTM4B, PSRC1, IGF2R, TFAP2A, UPK1A, POLR3D, PARP2, PSMA4, BORA, TATDN2,
TMEM115, ARB2A, LGALS1, CRYZ, RPL12, USP1, ZC3H4, RCAN2, TPI1, SNRPB2, DCTD, SLC38A1, UFM1, SRPK2, NPDC1, DAD1, REL, ASCL1, CA5B, HMGN2, EPB41L2, PARP1, RHOBTB2, MEX3D, RIOK3,
CCT3, KDM5A, GTF2E2, APEX1, ARHGAP11A, CALU, MAGOH, YIPF6, WARS1, EDN1, TAF10, PYCR3, STMN4, ZNF22, IARS2, PPP1CB, FPR2, RBM14, SLC22A17, ALDH4A1, ERO1B, LPIN2, TAF1A, TMEM223, MRPS2,
EIF4A1, MYO10, IL10RA, MEST, MMP2, SMARCD2, BLVRA, IMP3, PTPRO, MIOS, PDHA1, URM1, POLA2, KDELR3, TLCD3A, ELAC2, FRS2, STK4, U2AF1, MRPL15, GALK2, LGMN, MGAT2, CBLB, SEC16A,
PCMT1, NECTIN3, TAF13, CRABP1, TENT4A, CSNK1G2, KIF20A, LDOC1, AURKA, LMTK2, ACTR5, TBPL1, FBXO2, PLA2G4A, SORBS3, SYP, IQGAP1, CKS1B, GNG4, CDC37L1, CD19, NR4A2, NAP1L1, ZNF716, ARHGAP12,
CCNF, DSC1, OR12D2, CAMKV, NARS2, FAN1, PSMB9, SCAF8, PRAF2, NIP7, ATP6V0E2, PRIM1, RNMT, NUSAP1, FBXL6, B3GALT4, TASOR2, CD320, RPS13, ZMAT5, MAVS, MRPL17, CACNG4, DAPK1, SNX7,
INO80B, RPS19, TUSC3, ANXA9, SCN8A, UBA6, LY6G6C, DNAAF2, SNAP29, COASY, TIMELESS, PIM2, COX6B1, TLK2, MYL6B, GLG1, SCN4A, PHGDH, CD151, HOMER1, RFPL4AL1, PCDHA9, RALA, THAP12, COQ3,
NOL4, HACD3, TCF7L1, ACOT9, FOXN2, RFPL2, LILRB2, GABPB1, KRT8, BID, RETSAT, KARS1, LARP7, NFKBIA, NGFR, NSDHL, LBR, MAST2, GPR107, OXA1L, SIRPA, SGMS1, PPP1CC, KIF22, TUBG1,
TMEM11, CDC25A, IFNAR1, SCRN3, RAB5A, ACTB, CBX1, TBC1D17, STEAP1B, HDGFL3, TRIM62, LIN7B, EOLA2, GTPBP8, RFPL1, ICAM5, HNRNPD, NAIP, NCAPH2, HMGXB3, FLOT1, MRPL23, CASP4, MRPS35, LY86,
ZWINT, PIN1, TMEM14A, SPC25, KDR, GNA13, VAT1, ORM1, CFB, RFC3, DCK, CCDC51, EPOR, ICOSLG, CCDC92, GNL3L, SSPN, ELP4, STX4, SERTAD3, CDC34, TAF9, MRPL42, SNTA1, SPN,
XPO1, NCR3, ASF1B, GRN, E4F1, LCAT, KLHL22, FOCAD, YPEL5, COPB2, PDSS1, MLC1, RNH1, CSNK1E, ITGB1BP1, DR1, LSS, PRKACA, ARRB2, POP5, TMX1, ARHGAP10, SRCAP, SSH1, INSIG1,
ERO1A, CETN2, RRP1B, ZDHHC18, POF1B, PCBD1, TMEM254, PLSCR3, DTYMK, TP53, IFRD2, CIZ1, INTS15, KCTD5, SOS1, MRPL58, CDKN2D, BNIP3L, TNRC6B, PDS5A, ZC3H13, PAK1, ZBBX, CYTH2, KMT5A,
CTSV, PRPF18, SMAD2, MME, FRMPD1, TIPIN, TUG1, EXT1, DLD, PYCR1, CDK9, ZNF735, CX3CR1, HIC2, DAAM2, G6PC3, PCLO, BEND5, KIF2C, TMEFF1, PPP4R2, OR10H4, NUP188, PCLAF, HSPD1,
CCPG1, IL7, ANXA5, MRPS33, SPON2, SGCE, ANXA4, TRAF6, GPR137, MLLT3, MRPL19, GNL2, SNRNP25, FAAP100, VDAC1, SARAF, NR2F6, SLC9A8, PCNA, B3GAT3, CYP7A1, ZNF426, GNB5, NPEPL1, CNOT4,
CDC14C, MXD1, ARL1, MARCKSL1, STON1-GTF2A1L, DPM3, CSF3R, IGFBP2, SLC11A2, CYP46A1, SPG11, STAMBP, XRCC6, NQO2, AUTS2, ATP6V1D, AURKAIP1, EFEMP1, EXTL3, TMEM33, COX7A1, PLGRKT, KLHDC4, BTN2A1, MPZL1,
SUPT16H, TMEM50A, NXF1, CNN3, SYNDIG1, SLC27A5, LPXN, OR10H3, ELOVL1, TXLNA, USP7, FGF14, GSTZ1, DKC1, PRR7, ARPC1B, SRSF3, PSME3, PLA2G7, AKR1B1, GLOD4, NT5DC2, CHPF2, CCDC85B, CD8A,
HSP90AA1, PTGIR, COPS4, PGGHG, CDT1, OVOL1, AP4E1, ZNF726, EFCAB14, GAB1, CEP57, KCNB1, EOGT, TSR1, BAD, SLC35B1, DHRS1, SLC38A7, PCDHB3, SRD5A1, ARFIP2, LUZP1, MAT2A, SAXO6, NET1,
CDCA3, CDC42EP4, RAB11A, ADH1A, GSS, TST, AKR7A3, CA11, PAF1, AGFG1, RNFT1, ANP32CP, EIF3H, FKBP3, YWHAZ, PPARA, TSEN2, GDAP1, TNIP1, TXNDC9, FEZF2, MXD3, GPI, MLEC, JADE2,
RPP30, NALF2, NDUFB1, GFPT1, BUB3, SQSTM1, MRPS34, ERH, YIF1A, COX17, ABL1, HSPA8, ETFB, ITPR3, NBEA, ZNF654, CCNA2, DRG2, TBX19, OGN, NCAPH, GSTA1, TREM2, HLTF, CCT4,
HYOU1, CRISPLD2, KIAA0319, MKI67, SHOC2, ZNF804A, NDC1, ASB1, VPS16, FBL, DOK5, RAI14, HOXC6, SLC30A9, MTA1, HAUS4, GPR85, PNPO, SNRPE, CTNND1, ZNF561, SUV39H1, UBE2C, ANXA2P2, DNASE1,
PAMR1, ZNF76, CASS4, SLC9A5, RBPMS, HMGA2, DYRK1B, RHOA, RBFOX2, ABCF2-H2BK1, RBM34, LILRB1, ANP32B, FBXO28, CDC42BPA, SHMT2, GSTA2, PCBP1, NELFB, VASH1, MPC2, NDUFB6, SLC37A4, SYT5, PPP1R26,
CPA3, PSMD10, POR, BLMH, HSD17B10, TRMT61A, ATP11B, ZNF266, CYP19A1, EOLA1, NACAD, CTSK, MAP2K3, CCL4L2, SERPINE1, ARL2, MRPL24, HMOX1, JRKL, EIF5, TLE1, GAL, RBM14-RBM4, RAE1, ME1,
DENND6B, CACNA1C, FKBP8, CDKN1B, ATF6, HSP90AA4P, FYCO1, EXOC1, ALG13, LILRB5, TNNT1, S100A6, ILF3, ICE1, LSR, TMEM184C, MINPP1, KBTBD2, TCF7L2, MLLT11, WWTR1, FKBP1C, ALG5, ORC1, SGCD,
RNF125, PTCD3, COX8A, MAPK1IP1L, WWC2, PRRC2A
